5'-3' DNA helicase activity
Schizosaccharomyces pombe, Gene Ontology annotations

Unwinding a DNA helix in the 5' to 3' direction, driven by ATP hydrolysis.

Identifier: GO:0043139
Synonyms: 5' to 3' DNA helicase activity; ATP-dependent 5' to 3' DNA helicase activity; ATP-dependent 5'-3' DNA helicase activity
Parent terms: is a DNA helicase activity
Aspect: molecular function
Evidence codes: IBA biological aspect of ancestor; IDA direct assay; IEA electronic annotation; ISO sequence orthology; ISS sequence or structural similarity

Genes annotated directly (7):
- pfh1 (DNA repair and recombination protein): enables, IDA PMID:12058079; IDA PMID:12409464; IDA PMID:15302919; IEA; 1 more
- sen1 (helicase Sen1): enables, IDA PMID:10545196; IEA
- SPOM_SPCC737.07C (DNA polymerase alpha-associated DNA helicase A): enables, IEA; IBA
- dna2 (DNA replication endonuclease-helicase Dna2): enables, IEA; ISS
- chl1 (ATP-dependent DNA helicase Chl1): enables, IEA; ISS
- rad15 (transcription factor TFIIH complex subunit Rad15): enables, IEA; ISS; ISO PMID:1319571
- upf1 (ATP-dependent RNA helicase Upf1): enables, IEA
